GO term: regulation of bicellular tight junction assembly
Species: Bos taurus
Database: Gene Ontology annotations
Description: Any process that modulates the frequency, rate or extent of tight junction assembly.
Identifier: GO:2000810
Synonyms: regulation of tight junction formation
Parent terms: is a regulation of cell junction assembly
Regulates: regulates bicellular tight junction assembly
Child terms with annotated genes: negative regulation of bicellular tight junction assembly (1); positive regulation of bicellular tight junction assembly (6)
Aspect: biological process
Evidence codes: IEA electronic annotation

Genes annotated directly: involved in, IEA (5):
SNAI1, SNAI2, PRKCH, F11R, PRKACA

Further genes annotated to more specific terms (7):
ACVRL1, NPHP1, IL17A, NPHP4, RAC1, ROCK2, GDF2
